Disease: Tuberculosis, extrapulmonary
Species: Homo sapiens
Database: DisGeNET, all sources
UMLS: C0679362
Class: Disease or Syndrome

Score below 0.1, mostly text-mined (58):
MT1JP RHOF NCAPG2 RNF34 IFNG PTBP1 TNF PTBP2 P2RX7 TLR2 BCAR1 CSE1L CTNND1 SP110 IL1B IL10 CFP CCL2 VDR SMIM10L2A SMIM10L2B TMX2-CTNND1 ADA CD27 CTSW
CYP3A4 EREG FOXO3 IFNGR1 IL4 IL6 IL10RA CXCL10 LBP LGALS9 LTA4H MBL2 MBP NRTN CX3CL1 SELL SLC11A1 TRC-GCA24-1 VEGFA CARD8 SMUG1 CD209 FOXP3 PRPF40A HAMP
NLRP3 SLCO6A1 CACNA1G-AS1 STING1 GSTK1 MIR146A CCR2 AFA1
